Gene set: PMC7398916 F5
Species: Homo sapiens
Database: Enrichr library PFOCR Pathways 2023
Study: PMC7398916
Set type: genes read from a pathway figure of a published paper
Resource: https://pfocr.wikipathways.org/

Genes (95):
MAPK8 GAB1 SHC1 PIK3AP1 MAPK9 LYN AKT1 BLNK GSK3B IRF4 PIP5K1C VAV2 NFKB1 IMPACT MAP3K7 LCK REL MAP2K6 PPP3CA VAV1 ETS1 CBL SH3BP2 CREB1 PDPK1
SOS1 MYC BTK CD79A SYK MAPK14 LAT2 CARD11 PLCG1 E2F3 PIK3R1 PPP3CB HRAS PIP5K1B CDC42 PTPN6 GSK3A JUN CD19 RAF1 CALM1 MAP2K1 CD22 MEF2D FCRL2
PLCG2 MAK IKBKG INPP5D CRK IKBKB TEC PRKCD RPS6KA1 RELA CD81 ATF2 PIP5K1A ELK1 RASGRP3 FCRL5 MAX FOXO1 NFKBIA PTPN11 MEF2C BRAF RAC1 MAPK1 RAC2
CD79B CRKL PTPN18 CHUK NFATC2 MAPK3 RAPGEF1 GAB2 DAPP1 GRB2 PPP3CC BCL6 NCK1 ILF2 FCRL3 BLK FYN MAP4K1 PIK3CG HCLS1
